Scotoma
Homo sapiens, Harmonizome dataset DISEASES Text-mining Gene-Disease Association Evidence Scores 2025

Set type: disease
Association: gene-disease associations from automated text-mining of biomedical literature
Measurement: association by text-mining

Genes (282):
ABCA4, RPGR, RCVRN, PRPH2, TMEM126A, OPA3, CNGA3, RPE65, CNGB3, RHO, CYP4V2, USH2A, MOG, PDE6C, KCNV2, GUCY2D, RP1L1, OPN4, BEST1, CDHR1, GNAT2, EYS, TULP1, NR2E3, DNAJC30,
ELOVL4, ARMS2, CRX, CERKL, PDE6H, CRP, RLBP1, CFH, PRPF31, WFS1, RPGRIP1, ACE, ROM1, RDH12, CDS1, RTN4IP1, PDE6B, SAG, MYOC, PCARE, RDH5, ATP1A2, CEP290, CNTF, IMPG1,
RAX2, ARSG, CLRN1, AIPL1, NXNL1, TTLL5, WDR36, ENO1, CACNA1F, TRPM1, CA2, MYO7A, RAB28, AFG3L2, EFEMP1, GUCA1A, RS1, MFN2, DPYSL5, PDE6A, RIMS1, USH1G, IQCB1, CACNA1A, CHM,
SIX6, CLN3, PCDH15, SPG7, PLAT, USH1C, LRAT, PGF, CISD2, CDH23, TTLL10, ATXN7, WHRN, OPTC, NRL, FSCN2, IMPDH1, RBP3, F2, HNMT, OPA1, TOPORS, CNGA1, NDUFS2, ABHD12,
RCC1L, TMCO1, PRPF8, CFAP410, CEP78, GUCA1B, MERTK, ARR3, TIMP3, PDZD7, BBS1, NR3C2, CNGB1, PRTN3, IMPG2, PRDM13, ACO2, CYCS, ADGRV1, FAM161A, OPN1MW, SCN1A, SPATA7, NEFL, PNMA2,
RP9, MTHFR, ASB10, KIZ, CNNM4, CFI, CFB, STT3A, BDNF, ATOH7, PROM1, CIB2, KLHL7, IL6, CD4, ALB, GRK7, PRPF3, YME1L1, OSTF1, TNF, C3, SEMA4A, SMAD9, LCA5,
SERPINC1, POC1B, HTR1B, CABP4, MBP, HGSNAT, RAB6A, DRAM2, GRK1, OPN1LW, EDN1, OPTN, PAX6, PITPNM3, CACNA2D4, GNAT1, ACE2, NMNAT1, IFNA2, GRM6, ADI1, NYX, IFNB1, AMPH, LOXL1,
IFNA16, SLC24A1, IFNA21, IFNA10, IFNA7, IFNA14, IFNA6, TIMM8A, IFNA8, IFNA5, IFNA13, OTX2, IFNA4, NGF, CAV2, INS, FLVCR1, TTPA, RCBTB1, IFNA17, POLG, FLT1, MFSD8, ADCYAP1, MCAT,
F3, IL1B, ADAM9, WDR19, SNRNP200, DNM1L, FGF2, UNC119, OFD1, NOTCH3, CLN8, PSD2, VEGFB, TAC1, PDE5A, IFNA1, TWNK, BBS2, CYP1B1, SERPINF1, VSX2, ANGPT2, SLC25A46, NDUFB11, CFHR1,
ZIC4, IFNG, MECR, PRRT2, ATF6, DMAC2L, BIN1, POU4F2, CD8A, PRXL2A, BANF1, PVALB, CD46, ZNF513, PLG, RGS9BP, CD59, NPHP4, SIX1, SAMD11, CEP250, IGF1, PDE6G, DHDDS, GNPTG,
RAMP1, C5, POMC, ALDH7A1, HTR1D, PF4, NDUFA12, TTC8, NPIPA5, OMA1, SLC25A4, BBS10, NF1, CCL2, MPO, RDH8, CKB, MMACHC, CHML, APOE, CDH15, PEX7, PARL, CKMT1B, GAD2,
ATP4A, CKM, FN1, FXN, POU4F1, AHI1, HTRA1
